# PAPA syndrome

Organism: Saccharomyces cerevisiae S288C
Source: Alliance of Genome Resources disease annotations
Evidence codes: IEA electronic annotation

A syndrome that is characterized by pyoderma gangrenosum, pyogenic arthritis, acne and suppurative hidradenitis and heterozygous mutation in the PSTPIP1 gene on chromosome 15q24.

Associated genes (1):
- RGD2 (GTPase-activating protein RGD2): implicated via orthology, IEA based on PSTPIP1 (Hsa)

Identifier: DOID:0080519
Synonyms: familial recurrent arthritis; FRA; PAPAS; PYOGENIC ARTHRITIS-PYODERMA GANGRENOSUM-ACNE SYNDROME; pyogenic arthritis, pyoderma gangrenosum, and acne; pyogenic arthritis, pyoderma gangrenosum, and severe cystic acne
Parent terms: is a autosomal dominant disease; is a syndrome; is a acne; is a septic arthritis; is a pyoderma gangrenosum
